Organism: Mus musculus
Source: Enrichr library Allen Brain Atlas
Set type: genes expressed above or below the brain average in a brain structure
Resource: http://www.brain-map.org/

Up-regulated or higher (301):
Abca8b, Abca9, Abcb7, Dcc, Acot12, Adam29, Adcy8, Adgra3, Adgrf2, Aga, Agbl3, Agmo, Aldh1l2, Als2, Ambn, Ang, Ankk1, Ap1m2, Apln, Arhgap28, Arhgap5, Arhgef16, Arhgef19, Asf1b, Atg10,
Axl, B3gat2, Bach2, Barx2, Bik, Bmp4, Bpi, Btn2a2, C15ORF61, C16ORF92, C17ORF98, C1ORF74, C2ORF73, C3ar1, C4ORF26, Ca1, Ca7, CALML5, Card11, Casp4, Cbln3, Ccdc146, Ccdc83, Ccl4, Ccnb3,
Cd2bp2, Cd300lf, Cd38, Cd44, Cd7, Cdc14b, Cdc37, Cdk20, Cdrt4, Chek1, Cldn17, Cldn18, Cldn6, Cldn9, Clec11a, Clec12a, Cnga2, Col18a1, Cpa6, Crtap, Cst6, Cutc, CYP4F12, Cyp8b1, Dbp,
Dcn, Dnajb13, Dnase1l3, Dok2, Dpep3, Dppa2, Dsc3, Dtymk, Eml6, Enam, Epha3, Eps8l3, Ergic1, Ets1, Exoc3l, Exph5, F3, FAM90A1, Fbln1, Fcer2a, Fcgrt, Fdx1, Fem1a, Ffar2, Fgf7,
Fn1, Fndc7, Foxd1, Foxd3, Gata3, Gcc2, Gdf5, Glb1l2, Gldn, Gli3, Gmip, Gnat2, Gng13, Gnpda1, Gnpnat1, Gpc6, Gpr132, Grin2c, Grm2, Grtp1, Grxcr2, HIST1H2BI, Hsd17b6, Hsd3b1, Htr1a,
Il16, Il17b, Il1rapl2, Il24, Il2rb, Il2rg, Islr, Itgb3bp, Kif15, Klk4, Lama3, Lap3, Lgals4, Lhfpl1, Lhpp, Lhx1, Lhx2, Lins1, Loxl2, Lrit2, Lrtm1, Ltf, Mad2l1bp, Mdp1, Mesp2,
Metrnl, Mis18bp1, Mixl1, Mkrn1, Mmp3, Mpg, Mrgprx3-ps, Ms4a13, Msr1, Mtmr9, Mucl3, Mybpc3, Myocd, Naa16, Nfkbid, Nr2f6, Nrk, Ntf3, Ntsr1, Ntsr2, Nxt2, Opn1mw, Or51b6, Or51f2, P2rx2,
P2rx3, Paox, Parp14, Pask, Patl1, Pax9, Pcbd2, Pcdhb5, Pctp, Pdk1, Pfkfb1, Pigw, Piwil4, Pkdrej, Plbd1, Plcb2, Plch1, Plcxd3, Plekhf2, Podnl1, Pole, Polr2c, Pou2af3, Pou5f1, Ppp4r3b,
Prkag3, Prkcz, Prkd3, Prr23a1, Prss22, Pth2r, Ptpdc1, Pygm, Qpct, Rapsn, Rdh12, Rfesd, Rgs18, Rgs3, Rhbg, Rhcg, Rnase11, Rnase12, Rnf111, Rnf144a, Rspo2, Rtel1, Rxfp2, Saa1, Sds,
Sec16a, Sec22a, Sephs2, Serpinb9, Serping1, Sirt3, Slamf1, Slamf6, Slc12a7, Slc16a12, Slc17a4, Slc22a8, Slc25a32, Slc26a1, Slc26a2, Slc2a10, Slc44a3, Slc6a13, Slmap, Smpdl3b, Sox6, Sp7, Spatc1, Spint1, Spmap2l,
Sprr1a, Spry1, Sstr1, Stag1, Stk17b, Strc, Synrg, Tafa2, Tas2r131, Tbc1d25, Tbpl2, Tdrd6, Tek, Tekt3, Tex13a, Tgfb3, Tgm5, Thbd, Timm17b, Tle3, Tlx1, Tmbim4, Tmc1, Tmc6, Tmem154,
Tmem177, Tmem245, Tmem45b, Tnfaip8l3, Topors, Trpc5, Trpv6, Tslp, Tssc4, Ttc12, Ube2l6, Unc93a, Vax1, Vezf1, Wdsub1, Wfdc1, Wfdc9, Wipf1, Xkr8, Xrcc6, Ypel1, Zfp64, Zg16, ZNF226, ZNF595,
Zp2

Down-regulated or lower (300):
Aatk Abca2 Ache Acly Acsl5 Actb Actr10 Actr1a Adprh Alms1 Amotl1 Anapc2 Anapc5 Apc2 Arhgap21 Arhgef1 Arhgef10l Arl10 Arl6ip1 Atp1b3 Atp5pb Atp6ap2 Atp8b2 Atrx Atxn2
B4galnt2 Bbc3 Bcas2 Bcl2l1 Begain Bhlhb9 Bicra Bmf Bpnt2 C14ORF166 C19ORF68 Cacna1c Cacnb2 Camta1 Capzb Cd82 Cdc37l1 Cdca8 Chchd2 Chmp1b Chordc1 Clasp2 Clcf1 Clcn1 Clcn3
Clk1 Clptm1 Col16a1 Cops7a Cox19 Cox4i1 Cpsf1 Cpsf2 Cryab Cryzl1 Ctif Ctsb Cyth1 Daam1 Ddr1 Ddrgk1 Ddx19b Dnajc18 Dnajc6 Dusp7 Dync1h1 Eif2ak2 Eif4a1 Eif4a2 Eif4g1
Enah Enpp5 Etnk1 Evx1 Exosc5 Faim2 Fam114a2 FAM127A Fam193a Fam20c Far1 Fau Fbxo3 Fcamr Fdps Fhip2a Fkbp15 Fkbp4 Flywch2 Fryl Gdi1 Gga2 Glyr1 Cycs Golgb1
Gpx4 Gtf2ird1 Gtf3c6 Hdac6 Hirip3 Hoxd9 Hsp90ab1 Hsph1 Huwe1 Idh3b Imp3 Iscu Itgb1 Itpk1 Kazn Kcnh5 Kidins220 Kif3c Kif5c Kif7 Klc1 Klf7 Klhdc10 Klhdc8a Klhl29
Leng9 Lgi3 Lin28b Lin7c Lingo4 Lonp2 Lpin1 Lrp1b Lrp3 Lrrc24 Lyrm4 Magee1 Map6d1 Mapre3 Mapt Mdh2 Mid2 Mknk1 Mrfap1 Mrpl1 Mrps15 Mrps26 Mrps5 Myh10 Nalf1
Nanos1 Nap1l2 Nat8l Nav1 Naxd Ncam1 Ndufa2 Neu3 Nfasc Nfatc2 Nfatc3 Nherf2 Nol12 Nova1 Nsfl1c Nsg1 Nxf1 Opalin Osbpl5 Osbpl9 Paip2 Papss1 Pcdh11x Pcyt2 Pdcd6ip
Pdhb Pex6 Pfdn5 Pgk1 Phactr3 Phactr4 Phb2 Phlpp1 Phlpp2 Pink1 Pitx1 Plekha7 Plekhg3 Plod1 Plp1 Pnma8b Pnn Prcc Prdx5 Prepl Prkcsh Prom1 Prrc2c Cap1 Psma6
Psmb1 Psmb11 Psmb7 Puf60 Rab3gap1 Rack1 Ralgapa2 Ralyl Rassf8 Rcan2 Rgs7 Rhob Rit2 Rnmt Rpl13a Rpl14 Rpl24 Rpl4 Rpl5 Rpl6 Rpl7a Rpl8 Rps14 Rps27a Rpsa
Rsad1 Rsph4a Rufy2 Rusc1 Sar1b Sars1 Sat1 Scg2 Septin4 Serinc5 Sez6l2 Sf3b2 Sfpq Sfxn1 Shank2 Sik3 Sirt2 Skp1 Slc22a17 Slc25a25 Slc27a4 Slc30a9 Slc43a3 Slc44a2 Smg7
Snapin Snrpa1 Snx14 Sod1 Sorl1 Sox10 Spag7 Srp72 Srpk1 Srr Srsf1 Stip1 Stoml2 Stx7 Sub1 Sucla2 Sufu Sv2a Syf2 Taf15 Tbc1d9b Tgds Thap4 Tle5 Tll2
Tmem59 Tmem67 Tmx4 Tpd52l2 Tpmt Tprg1l Trnt1 Tro Trpm7 Tspyl4 Tsr2 Txnrd1 Uba3 Ube2o Ubr3 Ubtf Usp9x Wdr35 Whamm Wscd1 Zfp276 Zfp385a Zmym3 ZNF23 ZNF3

Set: Entorhinal area, medial part, dorsal zone, layer 1
